Organism: Homo sapiens
Source: miEAA, miRWalk GO mature

microRNAs (13):
hsa-miR-106b-5p, hsa-let-7b-5p, hsa-miR-335-5p, hsa-miR-193b-3p, hsa-miR-18a-3p, hsa-miR-10a-5p, hsa-miR-615-3p, hsa-miR-342-5p, hsa-miR-155-5p, hsa-miR-484, hsa-miR-98-5p, hsa-miR-26b-5p, hsa-miR-125b-5p

microRNA set: GO0031419 cobalamin binding
